Organism: Rattus norvegicus
Source: Rat Genome Database, Mammalian Phenotype annotations

Genes whose perturbation gives this phenotype (1):
- Edaradd (EDAR associated via death domain): PMID:15829729

Phenotype: decreased hair follicle number
fewer number of the epidermal invaginations from which the hair shaft develops
Identifier: MP:0000379
Synonyms: reduced hair follicle number
Parent terms: is a abnormal hair follicle morphology
